Organism: Homo sapiens
Source: MSigDB 2026.2.Hs, GO molecular function

Members (47):
C9orf78 CCNT1 CCNT2 CDK9 CELF3 COIL DDX21 DDX39B EFTUD2 EIF5A GEMIN5 HEXIM1 HEXIM2 HNRNPU ISG20 LARP7 LSM10 LSM11 LSM2 LSM3 LSM4 LSM7 LSM8 MEPCE METTL16
NCBP2 PRPF31 PRPF4 PRPF8 RBM22 RBM41 RBM7 RBMXL2 RBMXL3 RNPC3 RO60 SART3 SF3B3 SNRNP35 SNRNP70 SNRPA SNRPA1 SNRPB2 SNRPD3 SNU13 TOE1 TUT1

Gene list: GOMF_SNRNA_BINDING
snRNA binding
Exact source: GO:0017069
